# Poglut1

Organism: Mus musculus
Source: miEAA, miRTarBase mature

microRNAs (2):
mmu-miR-124-3p mmu-miR-149-5p
